Organism: Homo sapiens
Source: Harmonizome dataset GeneRIF Biological Term Annotations
Set type: biological term
Association: gene-biological term associations from literature-supported statements describing functions of genes
Measurement: association by literature curation

Genes (333):
ABCA1, ABCG1, ACAT2, ADA, ADIPOQ, ADORA1, ADORA2A, ADORA2B, ADORA3, ADRA2A, ADRB1, ADRB2, AFP, AGTR1, AGTR2, AHR, AKAP12, AKAP5, AKT1, ALK, ALOX15, ANGPT1, ANGPT2, ANGPT4, APOA1,
APP, AR, ARF6, ARRB1, ARRB2, ATP8B1, BCL2L1, BDKRB1, BDKRB2, BID, BRAF, BRS3, C5AR1, CABP1, CALCA, CALCR, CALML5, CARD9, CAST, CCK, CCKAR, CCL1, CCL2, CCL24, CCL26,
CCL4, CCR3, CCR5, CD36, CD38, CD4, CD40LG, CD74, CD8A, CDH5, CGB5, CHRM1, CHRM2, CHRM3, CHRNA3, CHRNA4, CHRNB1, CHRNB2, CHRNB3, CHRNB4, CLEC1B, CMKLR1, CNR1, CNR2, CPB2,
CREBZF, CRHR1, CRYAB, CSF3, CTSS, CX3CR1, CXCL1, CXCL12, CXCR2, CXCR3, CXCR4, CYP7B1, DEFB103B, DPP4, DRD1, DRD2, DRD3, DRD5, EDN1, EPOR, ESR1, ESR2, ESRRA, ESRRG, EZR,
F13A1, F2R, F2RL1, F2RL3, F3, FASLG, FERMT3, FFAR1, FFAR4, FGFR1, FLNA, FPR1, GABBR1, GABRA1, GABRB2, GABRB3, GABRG2, GABRR1, GHSR, GLP1R, GLRA1, GNA11, GNAI2, GNAQ, GNRH1,
GNRHR, GP6, GPER1, GPR119, GPR183, GPR35, GPR39, GPRC6A, GRIA1, GRIK2, GRIN1, GRIN2A, GRK2, GRK4, GRK5, GRM1, GRM2, GRM3, GRM8, GRP, GRPR, HCAR1, HCAR2, HCN4, HCRTR1,
HCRTR2, HMOX1, HRH1, HRH2, HRH3, HRH4, HSPB8, HTR1A, HTR1B, HTR2A, HTR2C, HTR3A, IFNG, IL11, IL11RA, IL12B, IL15, IL15RA, IL18, IL1B, IL1RN, IL2RB, IL36A, IL36B, IL36G,
IL36RN, IL4, IL6, ITGA2B, ITGB3, KCNH2, KCNMA1, KDR, LGALS9, LOX, LPL, LTB4R, LY96, MAP3K8, MAPK14, MC1R, MC4R, MCHR1, MCHR2, MIRLET7F1, MLNR, MMP12, MOK, MPL, MT2A,
MTNR1B, MUC1, NCF4, NCOA2, NCOA4, NCOR1, NCOR2, NFKB1, NGF, NGFR, NHERF2, NLRP3, NMUR2, NOD2, NOX1, NOXO1, NPC1, NR1D2, NR1H2, NR1H3, NR1H4, NR1I2, NR1I3, NR3C1, NR4A2,
NR5A2, NRG1, NRP1, NTRK1, NUPR1, OPN1LW, OPN1MW, OPRK1, OPRM1, OR10G4, ORAI1, OXTR, P2RX1, P2RX2, P2RX3, P2RX4, P2RX7, P2RY11, P2RY12, P2RY4, PAQR3, PDE4A, PDX1, PGR, PIK3CA,
PIK3CG, PLA2G15, PLCG1, POMC, PPARA, PPARD, PPARG, PRKCB, PRKCD, PRKD2, PRKG1, PTGDR2, PTGER3, PTGER4, PTGIR, PTK2B, RAB11A, RAB4A, RAD51, RAMP1, RARA, RARB, RARG, RGN, RGS2,
RHO, RHOA, RHOH, RORA, RPLP2, RPS19, RXFP1, RXRA, S1PR1, SET, SIRT1, SLC5A2, SLC6A3, SNCA, SOX4, SRA1, SRC, SSTR2, STS, TACR2, TBXA2R, TEK, TGFB1, THRB, TIE1,
TLN1, TLR2, TLR3, TLR4, TLR5, TLR7, TLR8, TLR9, TNC, TNFRSF10B, TNFRSF1B, TNFRSF21, TNFRSF9, TP53, TRPA1, TRPC1, TRPC6, TRPM8, TRPV1, TRPV4, TSHR, TWSG1, TXNIP, UCHL1, UMOD,
VCAM1, VEGFA, VHL, VIPR2, VSNL1, WLS, XCR1, XIAP

Set: agonist
